Organism: Homo sapiens
Source: Harmonizome dataset PFOCR Pathway Figure Associations 2024
Set type: pathway
Association: protein-pathway associations extracted from figures in published literature
Measurement: association by literature curation

Genes (39):
- SRC (SRC proto-oncogene, non-receptor tyrosine kinase)
- CCND1 (cyclin D1)
- NFKB1 (nuclear factor kappa B subunit 1)
- IRS1 (insulin receptor substrate 1)
- VAV1 (vav guanine nucleotide exchange factor 1)
- ABL1 (ABL proto-oncogene 1, non-receptor tyrosine kinase)
- RELA (RELA proto-oncogene, NF-kB subunit)
- GRB2 (growth factor receptor bound protein 2)
- SYN1 (synapsin I)
- PTPN1 (protein tyrosine phosphatase non-receptor type 1)
- YWHAZ (tyrosine 3-monooxygenase/tryptophan 5-monooxygenase activation protein zeta)
- FYN (FYN proto-oncogene, Src family tyrosine kinase)
- IRS2 (insulin receptor substrate 2)
- STAT3 (signal transducer and activator of transcription 3)
- YWHAG (tyrosine 3-monooxygenase/tryptophan 5-monooxygenase activation protein gamma)
- ESR1 (estrogen receptor 1)
- NCOA1 (nuclear receptor coactivator 1)
- NTRK2 (neurotrophic receptor tyrosine kinase 2)
- STAT5B (signal transducer and activator of transcription 5B)
- SHC1 (SHC adaptor protein 1)
- GSK3B (glycogen synthase kinase 3 beta)
- TP53 (tumor protein p53)
- BDNF (brain derived neurotrophic factor)
- MTOR (mechanistic target of rapamycin kinase)
- PTPN6 (protein tyrosine phosphatase non-receptor type 6)
- HRAS (HRas proto-oncogene, GTPase)
- PTK2 (protein tyrosine kinase 2)
- CHUK (component of inhibitor of nuclear factor kappa B kinase complex)
- PIK3R1 (phosphoinositide-3-kinase regulatory subunit 1)
- ERBB2 (erb-b2 receptor tyrosine kinase 2)
- AKT1 (AKT serine/threonine kinase 1)
- BAD (BCL2 associated agonist of cell death)
- BCL2 (BCL2 apoptosis regulator)
- MAPT (microtubule associated protein tau)
- YWHAE (tyrosine 3-monooxygenase/tryptophan 5-monooxygenase activation protein epsilon)
- BAX (BCL2 associated X, apoptosis regulator)
- RAF1 (Raf-1 proto-oncogene, serine/threonine kinase)
- PTPN11 (protein tyrosine phosphatase non-receptor type 11)
- PRKCD (protein kinase C delta)

Gene list: PMC10935410__F4
Protein-to-protein subnetworks involved in prolactin, leptin, BDNF, and neurotrophin signaling pathways in CD4+ lymphocytes (Pathway Figure Optical Character Recognition, )
Study: PMC10935410
Link: https://pfocr.wikipathways.org/figures/PMC10935410__F4.html
